GO term: histidinol dehydrogenase activity
Species: Schizosaccharomyces pombe
Database: Gene Ontology annotations
Description: Catalysis of the reaction: H2O + L-histidinol + 2 NAD+ = 3 H+ + L-histidine + 2 NADH.
Identifier: GO:0004399
Parent terms: is a oxidoreductase activity, acting on the CH-OH group of donors, NAD or NADP as acceptor
Aspect: molecular function
Evidence codes: IBA biological aspect of ancestor; IEA electronic annotation; IMP mutant phenotype

Genes annotated directly (1):
- his2 (histidinol dehydrogenase His2): enables, IMP PMID:15704224; IEA; IBA
